Organism: Homo sapiens
Source: miEAA, miRPathDB GO Molecular function mature

microRNAs (11):
- hsa-miR-3184-5p
- hsa-miR-1224-3p
- hsa-miR-214-3p
- hsa-miR-28-5p
- hsa-miR-346
- hsa-miR-181b-5p
- hsa-miR-615-3p
- hsa-miR-5699-5p
- hsa-miR-708-5p
- hsa-miR-5585-3p
- hsa-miR-27a-3p

microRNA set: histone methyltransferase activity
